Curated Gene Ontology annotations of one organism
Evidence codes: IPI physical interaction

identical protein binding (molecular function, GO:0042802)
- pduL (Phosphate propanoyltransferase): enables, IPI with UniProtKB:Q21A54 PMID:26959993

Organism: Rhodopseudomonas palustris BisB18
